PD179475
Homo sapiens, Probes & Drugs

Targets (4):
- OPRL1 (opioid related nociceptin receptor 1): cellular pActivity 5.89
- OPRD1 (opioid receptor delta 1): cellular pActivity 4.6
- OPRM1 (opioid receptor mu 1): cellular pActivity 5.46
- OPRK1 (opioid receptor kappa 1): cellular pActivity 4.95
